Gene list: PMC10239456__F3
Species: Homo sapiens
Database: Harmonizome dataset PFOCR Pathway Figure Associations 2024
Description: Interaction graph and dynamic behavior of the PanNETs Boolean model (Pathway Figure Optical Character Recognition, )
Study: PMC10239456
Link: https://pfocr.wikipathways.org/figures/PMC10239456__F3.html
Set type: pathway
Association: protein-pathway associations extracted from figures in published literature
Measurement: association by literature curation

Genes (8):
PTEN, TP53, MDM2, MEN1, DAXX, PDX1, MYC, SKP2
